abnormal mechanical nociception
Rattus norvegicus, Rat Genome Database, Mammalian Phenotype annotations

abnormal capability to sense pain elicited by mechanical stimulation

Identifier: MP:0002734
Synonyms: mechanical nociception abnormalities
Parent terms: is a abnormal touch/nociception
Child terms with annotated genes: decreased mechanical nociceptive threshold (2); increased mechanical nociceptive threshold (3)

Genes whose perturbation gives this phenotype (1):
- Cacna1f (calcium voltage-gated channel subunit alpha1 F): PMID:22800190

Further genes annotated to more specific terms (5):
C3, Fcgr1a, Gla, Mir500, Oprl1
